GO term: sensory perception of sweet taste
Species: Homo sapiens
Database: Gene Ontology annotations
Description: The series of events required to receive a sweet taste stimulus, convert it to a molecular signal, and recognize and characterize the signal. This is a neurological process.
Identifier: GO:0050916
Synonyms: sweet taste perception
Parent terms: is a sensory perception of taste
Child terms with annotated genes: detection of chemical stimulus involved in sensory perception of sweet taste (2)
Aspect: biological process
Evidence codes: IBA biological aspect of ancestor; IDA direct assay; IEA electronic annotation; ISS sequence or structural similarity

Genes annotated directly (5):
- CALHM1 (calcium homeostasis modulator 1): involved in, ISS; IEA
- GNAT3 (G protein subunit alpha transducin 3): involved in, IBA
- RGS21 (regulator of G protein signaling 21): involved in, IEA
- TAS1R2 (taste 1 receptor member 2): involved in, IDA PMID:11917125; IDA PMID:40555359; IBA; IEA
- TAS1R3 (taste 1 receptor member 3): involved in, IDA PMID:11917125; IDA PMID:12892531; IDA PMID:15299024; IDA PMID:40555359; 2 more

Complexes and other annotated entities (1):
- TAS1R2 (taste 1 receptor member 2): involved in, IDA PMID:11917125; IDA PMID:40555359; IBA; IEA
